Organism: Mus musculus
Source: Mouse Genome Informatics, Mammalian Phenotype annotations of single-gene genotypes

Genes whose perturbation gives this phenotype (3):
- Ccr6 (C-C motif chemokine receptor 6): Ccr6<tm1Lira>/Ccr6<tm1Lira> PMID:16713979
- Ighm (immunoglobulin heavy constant mu): Ighm<tm1Che>/Ighm<tm1Che> PMID:9590224
- Fcamr (Fc receptor, IgA, IgM, high affinity): Fcamr<tm1Shib>/Fcamr<tm1Shib> PMID:19549827; Fcamr<tm2Shib>/Fcamr<tm2Shib> PMID:19549827

Phenotype: abnormal follicular dendritic cell antigen presentation
anomaly in the ability of follicular dendritic cells to process and present antigen to B lymphocytes
Identifier: MP:0008198
Parent terms: is a abnormal antigen presentation; is a abnormal follicular dendritic cell physiology
